# supercoiled

Organism: Homo sapiens
Source: Harmonizome dataset GeneRIF Biological Term Annotations
Set type: biological term
Association: gene-biological term associations from literature-supported statements describing functions of genes
Measurement: association by literature curation

Genes (10):
- BRCA1 (BRCA1 DNA repair associated)
- TP53 (tumor protein p53)
- DCLRE1B (DNA cross-link repair 1B)
- TOP2A (DNA topoisomerase II alpha)
- SNCA (synuclein alpha)
- ADAR (adenosine deaminase RNA specific)
- YWHAG (tyrosine 3-monooxygenase/tryptophan 5-monooxygenase activation protein gamma)
- HMGB1 (high mobility group box 1)
- TOP1 (DNA topoisomerase I)
- TFAM (transcription factor A, mitochondrial)
